Phenotype: Absent metatarsal bone
Species: Homo sapiens
Database: Human Phenotype Ontology gene annotations
Description: A developmental abnormality characterized by the absence (aplasia) of a metatarsal bone.
Identifier: HP:0010744
Synonyms: Absent long bone of foot; Aplasia of the metatarsal bones
Parent terms: is a Aplasia/Hypoplasia of metatarsal bones
Child terms with annotated genes: Absent fifth metatarsal (1); Absent first metatarsal (2)

Genes with this phenotype in their diseases (1):
- LMBR1 (limb development membrane protein 1): acheiropody (OMIM:200500, very frequent)

Further genes annotated to more specific terms (3):
- FGFR2 (fibroblast growth factor receptor 2)
- ERI1 (exoribonuclease 1)
- TWIST1 (twist family bHLH transcription factor 1)
